# Golgi vesicle transport

Organism: Caenorhabditis elegans
Source: Gene Ontology annotations
Aspect: biological process
Evidence codes: IBA biological aspect of ancestor; IEA electronic annotation; IMP mutant phenotype; ISS sequence or structural similarity

The directed movement of substances into, out of or within the Golgi apparatus, mediated by vesicles.

Genes annotated directly (4):
- eas-1 (putative Golgi transport protein 1): involved in, IMP PMID:33370778
- golg-4 (GRIP domain-containing protein): involved in, IBA
- golg-5 (Golgin-84): involved in, ISS
- vps-51 (Vacuolar protein sorting-associated protein 51 homolog): involved in, IBA

Genes annotated directly: involved in, IEA (5):
- trpp-10 (Trafficking protein particle complex subunit 10;Trafficking protein particle complex subunit TRAPPC10/Trs130 N-terminal domain-containing protein)
- trpp-3 (Trafficking protein particle complex subunit 3 homolog)
- trpp-5 (Trafficking protein particle complex subunit 5)
- trpp-6 (Trafficking protein particle complex subunit 6B)
- uso-1 (Uso1_p115_head domain-containing protein)

Further genes annotated to more specific terms (111):
- W02D9.2 (Protein YIPF)
- trpp-1 (Trafficking protein particle complex subunit)
- Y54G2A.18 (Endoplasmic reticulum transmembrane protein)
- M57.2 (Geranylgeranyl transferase type-2 subunit alpha;Protein geranylgeranyltransferase type II)
- tmed-1 (GOLD domain-containing protein)
- F11A10.6 (Transmembrane protein 115)
- cope-1 (Coatomer subunit epsilon)
- sec-24.2 (uncharacterized protein)
- sec-20 (Sec20 C-terminal domain-containing protein)
- F32D8.14 (Protein YIPF)
- cln-3.1 (Battenin)
- snx-3 (Sorting nexin-3)
- tfg-1 (Protein tfg-1)
- sec-12 (WD_REPEATS_REGION domain-containing protein)
- sly-1 (Sec1 family domain-containing protein 1)
- sec-24.1 (Protein transport protein Sec24C)
- copa-1 (Coatomer subunit alpha)
- tmed-3 (GOLD domain-containing protein)
- rfgp-2 (ARF GTPase activating Protein)
- rab-6.1 (Ras-related protein rab-6.1)
- sedl-1 (putative trafficking protein particle complex subunit 2)
- C31E10.6 (CCDC93 N-terminal domain-containing protein)
- Y47G6A.18 (Golgi phosphoprotein 3 homolog sauron)
- use-1 (Vesicle transport protein USE1)
- Y71A12B.10 (PB1 domain-containing protein)
- rpi-2 (Protein XRP2)
- tbc-20 (Rab-GAP TBC domain-containing protein)
- erd-2.2 (ER lumen protein-retaining receptor erd-2.2)
- exoc-8 (Exocyst component Exo84 C-terminal domain-containing protein;PH domain-containing protein)
- sec-15 (Exocyst complex component 6)
- tat-5 (Phospholipid-transporting ATPase;putative phospholipid-transporting ATPase tat-5)
- sec-31 (WD_REPEATS_REGION domain-containing protein)
- cogc-3 (Conserved oligomeric Golgi complex subunit 3;Conserved oligomeric Golgi complex subunit 3 C-terminal domain-containing protein)
- cogc-2 (Conserved oligomeric Golgi complex subunit 2)
- ergi-3 (Endoplasmic reticulum-Golgi intermediate compartment protein 3)
- npp-20 (Protein SEC13 homolog)
- cogc-8 (Conserved oligomeric Golgi complex subunit 8)
- copb-1 (Coatomer subunit beta)
- W09G3.8 (Immediate early response 3-interacting protein 1)
- dpy-23 (AP-2 complex subunit mu)
- cone-1 (Protein CASP)
- pad-1 (Protein pad-1)
- apm-1 (MHD domain-containing protein)
- sec-22 (Vesicle-trafficking protein SEC22b)
- copd-1 (putative coatomer subunit delta)
- gon-1 (A disintegrin and metalloproteinase with thrombospondin motifs gon-1;Peptidase M12B domain-containing protein)
- trpp-4 (Trafficking protein particle complex subunit)
- smgl-1 (Neuroblastoma-amplified sequence)
- C16A11.2 (CCDC93 N-terminal domain-containing protein;DUF4200 domain-containing protein)
- sec-16A.1 (Protein transport protein sec-16A.1)
- tmed-4 (GOLD domain-containing protein)
- apd-3 (AP-3 complex subunit delta;AP-3 complex subunit delta domain-containing protein)
- cln-3.2 (Battenin)
- nsf-1 (Vesicle-fusing ATPase)
- R12B2.2 (Golgin-45)
- sql-1 (GRIP domain-containing protein)
- sec-3 (Exocyst complex component 1)
- sel-9 (Suppressor/enhancer of lin-12 protein 9)
- vti-1 (t-SNARE coiled-coil homology domain-containing protein)
- ile-1 (L-type lectin-like domain-containing protein)
- cogc-4 (Conserved oligomeric Golgi complex subunit 4)
- rer-1 (Protein RER1 homolog)
- tat-6 (Phospholipid-transporting ATPase)
- T10F2.5 (Trafficking protein particle complex subunit 2-like protein)
- cogc-6 (Conserved oligomeric Golgi complex subunit 6)
- apm-3 (MHD domain-containing protein)
- aps-3 (AP complex mu/sigma subunit domain-containing protein)
- erd-2.1 (ER lumen protein-retaining receptor erd-2.1)
- syx-5 (Putative syntaxin-5)
- tmed-12 (GOLD domain-containing protein)
- tmed-13 (GOLD domain-containing protein)
- copz-1 (putative coatomer subunit zeta)
- Y54E10BR.2 (ADP-ribosylation factor-related protein 1)
- copg-1 (Coatomer subunit gamma;putative coatomer subunit gamma)
- Y66D12A.8 (STING ER exit protein)
- gos-28 (Golgi SNAP receptor complex member 1)
- tom-1 (Lethal giant larvae homologue 2 domain-containing protein;V-SNARE coiled-coil homology domain-containing protein)
- ZK970.8 (Mss4 protein)
- cogc-5 (Conserved oligomeric Golgi complex subunit 5)
- yif-1 (Protein YIF1)
- Y60A3A.19 (Protein YIPF)
- sec-8 (Exocyst complex component 4)
- C31E10.5 (CCDC93 N-terminal domain-containing protein)
- sar-1 (Small COPII coat GTPase SAR1)
- copb-2 (putative coatomer subunit beta')
- ile-2 (L-type lectin-like domain-containing protein)
- ykt-6 (synaptobrevin family protein)
- apt-9 (ADP-ribosylation factor-binding protein GGA1)
- ril-2 (RNAi-Induced Longevity)
- tmed-10 (GOLD domain-containing protein)
- ergi-2 (Endoplasmic reticulum-Golgi intermediate compartment protein 2)
- gbf-1 (Golgi-specific brefeldin A-resistance guanine nucleotide exchange factor 1 homolog)
- cogc-1 (Conserved oligomeric Golgi complex subunit 1)
- sec-16A.2 (Protein transport protein sec16)
- phaf-1 (PHAF1 protein T01G9.2)
- mon-2 (Monensin-resistant homolog 2)
- rab-14 (Ras-related protein Rab-14)
- calf-1 (CAlcium channel Localization Factor)
- sec-23 (Protein transport protein SEC23)
- C26C6.9 (GOLD domain-containing protein)
- syx-18 (t-SNARE coiled-coil homology domain-containing protein)
- unc-26 (Synaptojanin)
- T03F1.12 (Protein SYS1 homolog)
- trpp-9 (Trafficking protein particle complex subunit 9)
- ergi-1 (Endoplasmic reticulum-Golgi intermediate compartment protein 1)
- lgl-1 (Lethal giant larvae homologue 2 domain-containing protein)
- rab-6.2 (Ras-related protein rab-6.2)
- Y41C4A.32 (Beta'-coat protein)
- unc-101 (AP-1 complex subunit mu-1-I;MHD domain-containing protein)
- cni-1 (Protein cornichon homolog 1)
- czw-1 (Centromere/kinetochore protein zw10 homolog)

Identifier: GO:0048193
Parent terms: is a vesicle-mediated transport
Child terms with annotated genes: endoplasmic reticulum to Golgi vesicle-mediated transport (53); retrograde vesicle-mediated transport, Golgi to endoplasmic reticulum (25); intra-Golgi vesicle-mediated transport (21); post-Golgi vesicle-mediated transport (32); early endosome to Golgi transport (5); late endosome to Golgi transport (1); COPI-coated vesicle budding (1); Golgi vesicle budding (2); Golgi vesicle uncoating (1); vesicle fusion with Golgi apparatus (5)
